2-4 toe cutaneous syndactyly
Homo sapiens, Human Phenotype Ontology gene annotations

A soft tissue continuity in the anteroposterior axis between the toes 2, 3, and 4.

Identifier: HP:0005768
Synonyms: Soft tissue syndactyly of toes 2, 3, and 4; Webbed 2nd, 3rd and 4th toes; Webbed second, third and fourth toes
Parent terms: is a Cutaneous syndactyly of toes

Genes with this phenotype in their diseases (5):
- CAMTA1 (calmodulin binding transcription activator 1): cerebellar dysfunction with variable cognitive and behavioral abnormalities (OMIM:614756, 1/3)
- DYRK1A (dual specificity tyrosine phosphorylation regulated kinase 1A): DYRK1A-related intellectual disability syndrome due to 21q22.13q22.2 microdeletion (ORPHA:268261, frequent)
- GJA1 (gap junction protein alpha 1): oculodentodigital dysplasia, autosomal recessive (OMIM:257850)
- SC5D (sterol-C5-desaturase): lathosterolosis (OMIM:607330, 1/3)
- SVBP (small vasohibin binding protein): neurodevelopmental disorder with ataxia, hypotonia, and microcephaly (OMIM:618569, 1/8)
